protoporphyrinogen IX metabolic process (GO:0046501)
Rattus norvegicus, miEAA, GO Annotations indirect mature

microRNAs (1):
rno-miR-210-3p
